alcoholic liver cirrhosis
Drosophila melanogaster, Alliance of Genome Resources disease annotations

FIBROSIS of the hepatic parenchyma due to chronic excess ALCOHOL DRINKING.

Identifier: DOID:14018
Synonyms: Alcoholic Cirrhosis; alcoholic cirrhosis of liver; alcoholic hepatic cirrhosis; Laennec's cirrhosis; Laennec's cirrhosis, alcoholic; portal cirrhosis
Parent terms: is a alcohol-associated liver disease; is a liver cirrhosis
Evidence codes: IEA electronic annotation

Associated genes (17):
- phtm (phantom): implicated via orthology, IEA based on CYP2E1 (Hsa)
- Tl (Toll): marker via orthology, IEA based on TLR2 (Hsa), TLR4 (Hsa)
- CG8916 (uncharacterized protein): implicated via orthology, IEA based on GABRG2 (Hsa)
- Spn85F (Serpin 85F): marker via orthology, IEA based on SERPINF1 (Hsa)
- Smox (Smad on X): marker via orthology, IEA based on Smad3 (Rno)
- Ddr (Discoidin domain receptor): marker via orthology, IEA based on DDR1 (Hsa); IEA based on Ddr2 (Rno) | implicated via orthology, IEA based on Ddr2 (Rno)
- Aldh (Aldehyde dehydrogenase): implicated via orthology, IEA based on ALDH2 (Hsa)
- CG7560 (uncharacterized protein): implicated via orthology, IEA based on MTHFR (Hsa)
- CG43366 (uncharacterized protein): marker via orthology, IEA based on SERPINF1 (Hsa)
- Sod2 (Superoxide dismutase 2 (Mn)): implicated via orthology, IEA based on SOD2 (Hsa)
- hop (hopscotch): marker via orthology, IEA based on JAK2 (Hsa)
- Cyp303a1 (Cytochrome P450 303a1): implicated via orthology, IEA based on CYP2E1 (Hsa)
- smal (smoke alarm): implicated via orthology, IEA based on Ddr2 (Rno) | marker via orthology, IEA based on Ddr2 (Rno); IEA based on DDR1 (Hsa)
- Eip75B (Ecdysone-induced protein 75B): marker via orthology, IEA based on NR1D1 (Hsa)
- Toll-9 (Toll-9): marker via orthology, IEA based on TLR2 (Hsa)
- Spn28Dc (Serpin 28Dc): implicated via orthology, IEA based on SERPINE1 (Hsa)
- Tehao (tehao): marker via orthology, IEA based on TLR2 (Hsa), TLR4 (Hsa)
